Organism: Danio rerio
Source: FishEnrichr library Phenotype GeneRIF
Set type: genes linked to the term through PubMed papers that mention both

Genes (13):
- cdx4 (caudal type homeobox 4)
- etsrp (ETS1-related protein)
- gata5 (GATA binding protein 5)
- gata6 (GATA binding protein 6)
- kdm6ba (lysine demethylase 6Ba)
- kdm6bb (lysine demethylase 6B b)
- lama1 (laminin subunit alpha 1)
- prdm1a (PR domain containing 1a, with ZNF domain)
- qkia (QKI, KH domain containing, RNA binding a)
- rest (RE1-silencing transcription factor)
- sufu (suppressor of fused homolog (Drosophila))
- tmem88a (transmembrane protein 88 a)
- wnt8a (wingless-type MMTV integration site family, member 8a)

Gene list: muscle cell fate specification
